TG(24:1(15Z)/22:1(13Z)/20:5(5Z,8Z,11Z,14Z,17Z))
Homo sapiens, Harmonizome dataset HMDB Metabolites of Enzymes

Link: http://www.hmdb.ca/metabolites/HMDB52137
Set type: metabolite
Association: protein-metabolite associations by manual literature curation
Measurement: association by literature curation

Genes (34):
APOA1, APOA4, APOA5, APOB, APOC3, APOE, CD36, CEL, CES1, CETP, CPT1A, CPT1B, CPT2, DGAT1, DGAT2, LIPA, LIPC, LIPE, LIPF, LIPG, LPL, MGLL, MOGAT1, MOGAT2, MOGAT3,
MTTP, P4HB, PLB1, PNLIP, PNLIPRP1, PNLIPRP2, PNPLA3, PNPLA4, SLC27A1
